Refsum disease
Homo sapiens, Enrichr library Rare Diseases AutoRIF ARCHS4 Predictions

Set type: genes associated with a disease
Resource: https://amp.pharm.mssm.edu/geneshot/

Genes (200):
SLC4A2, SCAF1, ABTB2, NOMO1, RAP1GAP, PSAP, MFN2, ACO2, PFKFB3, NACC2, CTSZ, ZBTB47, CD81, C1orf115, COBL, ACO1, ACY1, COPG1, LAMP1, GATM, C4A, RAB20, KNG1, ITPK1, WBP2,
DNAJB2, CTSD, SLC27A4, DPP7, HDLBP, BCL2L2, STBD1, DNAJC5, SEC16B, GRINA, CAMTA2, PLD3, SLC39A14, ARHGEF11, PEPD, MTSS2, PXDC1, APOC3, ESRRA, ARHGEF10L, SLC25A23, ABHD12, ADIPOR2, CYP2C9, ANAPC2,
CLPTM1, SLC38A3, RETSAT, CHMP4B, PLEKHM2, EPHX1, MTARC2, MINK1, ALDH4A1, ATRN, TOLLIP, NUCB1, HPR, HAO1, MAT1A, CPB2, TEF, AP1B1, NECTIN2, TP53INP2, SEPHS2, MOGS, CLUH, ANG, NR1H4,
TRIP10, SPRYD3, ACADVL, BOK, ASPNAT, NCS1, SNX9, SCN1B, EPOP, TOM1L2, ACSM5, MGLL, VTN, TBC1D9B, BSG, CAPNS1, NAGLU, TMBIM1, SLC25A18, MGAT1, IGSF8, PCYT2, TNIP1, C2, TF,
CDC42BPB, NOMO2, RAB5C, P4HB, SPR, OGFR, LYNX1, ALDH2, ENTPD6, RUSF1, HEXB, KIF1C, MAOB, CYP27A1, OGDH, NDRG2, TMT1A, PCK2, DVL1, SELENOP, GAA, DUSP3, OSGIN1, PC, GJB1,
OTC, NR1I2, ACSS2, CERS2, LSS, FURIN, TPRG1L, PAH, CREG1, MAPKAPK2, GLUD1, MGAT4B, SURF4, SLC28A1, SQSTM1, NFE2L1, PPARD, LDHD, SERPINA4, AKT1S1, ZDHHC5, TICAM1, SPHK1, KLC2, F2,
ISOC2, SLC22A1, APOC4-APOC2, TMEM63B, CTSA, NAPA, PIP5K1C, CRYL1, TPCN1, ACOX2, APH1A, TNS3, ILRUN, ATP1A1, USF2, HGD, ACP2, UGT2B7, INF2, PTPA, TAOK2, AGAP3, GRN, HPN, SLC39A7,
SPSB1, SCYL1, ABCD1, CPTP, CFB, HCN2, SMG5, SLC2A2, CRAT, AGPAT3, PDXK, AGT, SIRPA, APOC1, TOM1, CENPB, ABCA2, ORM2, SQOR, OGDHL, SDF4, TJP2, SLC66A2, POR, PLG
